Organism: Homo sapiens
Source: Human Protein Atlas

Genes (76):
- ADM2 (adrenomedullin 2)
- AGA (aspartylglucosaminidase)
- ANKRD28 (ankyrin repeat domain 28)
- ARCN1 (archain 1 coat protein complex I subunit delta)
- BFSP2 (beaded filament structural protein 2)
- BTD (biotinidase)
- CCNI2 (cyclin I family member 2)
- CD27 (CD27 molecule)
- CDV3 (CDV3 homolog)
- CLCC1 (chloride channel CLIC like 1)
- DNAAF1 (dynein axonemal assembly factor 1)
- DUSP5 (dual specificity phosphatase 5)
- FAAH2 (fatty acid amide hydrolase 2)
- H1-10 (H1.10 linker histone)
- HERPUD1 (homocysteine inducible ER protein with ubiquitin like domain 1)
- HMCES (5-hydroxymethylcytosine binding, ES cell specific)
- HSPA13 (heat shock protein family A (Hsp70) member 13)
- HYOU1 (hypoxia up-regulated 1)
- IGHG3 (immunoglobulin heavy constant gamma 3 (G3m marker))
- IGHV1-2 (immunoglobulin heavy variable 1-2)
- IGHV1-3 (immunoglobulin heavy variable 1-3)
- IGHV1-46 (immunoglobulin heavy variable 1-46)
- IGHV1-58 (immunoglobulin heavy variable 1-58)
- IGHV2-5 (immunoglobulin heavy variable 2-5)
- IGHV3-11 (immunoglobulin heavy variable 3-11)
- IGHV3-15 (immunoglobulin heavy variable 3-15)
- IGHV3-20 (immunoglobulin heavy variable 3-20)
- IGHV3-21 (immunoglobulin heavy variable 3-21)
- IGHV3-23 (immunoglobulin heavy variable 3-23)
- IGHV3-30 (immunoglobulin heavy variable 3-30)
- IGHV3-43 (immunoglobulin heavy variable 3-43)
- IGHV3-49 (immunoglobulin heavy variable 3-49)
- IGHV3-64 (immunoglobulin heavy variable 3-64)
- IGHV3-66 (immunoglobulin heavy variable 3-66)
- IGHV3-7 (immunoglobulin heavy variable 3-7)
- IGHV3-73 (immunoglobulin heavy variable 3-73)
- IGHV3OR15-7 (immunoglobulin heavy variable 3/OR15-7 (pseudogene))
- IGHV4-39 (immunoglobulin heavy variable 4-39)
- IGHV4-4 (immunoglobulin heavy variable 4-4)
- IGHV5-51 (immunoglobulin heavy variable 5-51)
- IGKV1-12 (immunoglobulin kappa variable 1-12)
- IGKV1-16 (immunoglobulin kappa variable 1-16)
- IGKV1-17 (immunoglobulin kappa variable 1-17)
- IGKV1-27 (immunoglobulin kappa variable 1-27)
- IGKV1-5 (immunoglobulin kappa variable 1-5)
- IGKV1-6 (immunoglobulin kappa variable 1-6)
- IGKV1-9 (immunoglobulin kappa variable 1-9)
- IGKV2D-28 (immunoglobulin kappa variable 2D-28)
- IGKV2D-29 (immunoglobulin kappa variable 2D-29)
- IGKV3-11 (immunoglobulin kappa variable 3-11)
- IGKV3-20 (immunoglobulin kappa variable 3-20)
- IGKV3D-20 (immunoglobulin kappa variable 3D-20)
- IGKV4-1 (immunoglobulin kappa variable 4-1)
- IGKV5-2 (immunoglobulin kappa variable 5-2)
- IGLV1-44 (immunoglobulin lambda variable 1-44)
- IGLV1-51 (immunoglobulin lambda variable 1-51)
- IGLV2-11 (immunoglobulin lambda variable 2-11)
- IGLV2-14 (immunoglobulin lambda variable 2-14)
- IGLV2-18 (immunoglobulin lambda variable 2-18)
- IGLV2-8 (immunoglobulin lambda variable 2-8)
- IGLV4-69 (immunoglobulin lambda variable 4-69)
- IL2RG (interleukin 2 receptor subunit gamma)
- LOC102723407 (immunoglobulin heavy variable 4-38-2-like)
- NLRP14 (NLR family pyrin domain containing 14)
- OS9 (OS9 endoplasmic reticulum lectin)
- OSBPL3 (oxysterol binding protein like 3)
- PDF (peptide deformylase, mitochondrial)
- PLA2G2D (phospholipase A2 group IID)
- RRAD (RRAD, Ras related glycolysis inhibitor and calcium channel regulator)
- SLAMF1 (signaling lymphocytic activation molecule family member 1)
- SLC39A7 (solute carrier family 39 member 7)
- SRPRA (SRP receptor subunit alpha)
- TMED4 (transmembrane p24 trafficking protein 4)
- TRPV3 (transient receptor potential cation channel subfamily V member 3)
- ZNF37A (zinc finger protein 37A)
- ZNF460 (zinc finger protein 460)

Gene class: Single cell expression cluster 78: Plasma cells - Antibody production & ER-stress response
